Organism: Homo sapiens
Source: ChEA3 tissue library, circulatory
Content: genes co-expressed with the factor in samples of this tissue

Co-expressed genes (300):
MTCO3P41, CST2P1, RP11-395E19.4, NF1P5, IGKV1OR22-5, RP11-498M14.1, OR8X1P, RP13-977E11.1, SPATA31C2, KRT27, PPP1R2P4, PRG4, TEX36, KHDC1P1, IGLJCOR18, SPATA31D3, MAB21L1, HOXC8, PTHLH, SLC9B1P4, SPATA31A5, OR5S1P, SPZ1, VTA1P1, RP11-311H10.7,
GCNT1P5, PTCD2P2, AC226119.4, RPS16P8, RP5-862K6.4, CTD-2313N18.8, RPL6P5, RP4-581F12.1, SBSN, PSMA6P3, IRX1, KRT37, HIGD1AP4, KRT223P, RP11-350E12.4, FTH1P26, RP11-118B18.3, KRTAP4-7, RP11-411G2.1, AC092718.1, RP3-354N19.1, CLEC2A, AP000457.2, FLYWCH1P1, RP11-228G3.1,
RP11-757O6.7, CCN5, FAM90A6P, RP11-432M8.12, LIM2, HAO2, RP11-756P10.7, LCE2D, NR0B1, BRINP1, RP11-824M15.3, OR10G5P, ISM1, BOD1P1, E2F3P2, MMP27, OR13F1, GRPEL2P1, AC103563.7, OR2M1P, KLF8P1, AIG1, RP3-435K13.1, OR1N1, RP11-113A11.3,
SPINK6, RP11-152F13.10, SPATA31B1P, OR5H7P, RP11-408E5.6, CYP19A1, RP11-379P1.4, CTD-2547E10.3, PHB1P21, SLC25A15P5, UBE2Q2P4Y, UBE2Q2P5Y, TOPORSLP, HOXC6, OR2A1, PPL, RP11-77P16.3, KRTAP4-12, AC005730.2, QRSL1P2, PRKAG3, RPTN, LGR6, RP11-702M1.2, DBX2,
FOXA2, RP11-507K12.1, UGT2B26P, RP11-1H15.1, ZSWIM1, RP3-455E7.1, IGKV2OR2-10, OR2B7P, PFN3, AC004231.7, RP11-863N1.4, KRT23, KRT40, HSD3B7, OR56B3P, SUPT20HL2, ELOA3BP, GPR79P, DNM1P47, AOX1, IL36R, ZBTB7C, RFX8, SNURF, SUPT20HL1,
TECTB, RP11-439M15.1, CH17-39B16.2, RP11-343C2.9, SPATA20P1, OR4C49P, AC127070.1, RP11-37O16.8, SP9, ZNF705D, SPTBN4, OR13C4, RIMKLBP2, RP11-336F14.1, AC090625.1, RP13-619I2.2, CDON, CTC-503J8.2, FAT3, KCNK15, STON2, TNNC2, NTS, AC005086.3, DEFB109B,
TWIST1, YBX1P7, GRIA3, SERPINB3, TP63, PAMR1, AKR1E2, NEK4P1, RP11-458D21.5, SPATA31D4, CRABP2, RP11-432L12.1, RIMBP3, RP11-638L3.2, RP13-39P12.2, PNMA8B, RP1-321E8.4, RP11-231C18.3, GSC, EN1, HAS2, AC090283.3, SNX29P1, RP11-395C17.1, RP11-178A10.3,
KCND2, TBX15, RP11-1236K1.8, ENPP7P12, RP11-432M8.3, RP11-498M14.2, FAM106DP, OR2L1P, CTSLP8, OR52E1, RP11-403I13.4, RASD2, OR7E21P, KRT8P19, CTSL, ENPP7P1, CYP4F23P, RP11-476I15.5, FRRS1, KRTAP2-3, RP11-644F5.12, PCSK9, RP11-278J20.2, USP17L11, TAS1R3,
BTG4, KCNJ12, HTATSF1P2, ADAM24P, EML2, RP3-344J20.3, GALNT12, PCDH18, MOXD1, LRFN5, RP11-347H15.1, RTL1, PRKG2, CTSK, ENPP2, RP11-506H20.2, PTGFR, EDDM3B, PRPH2, HMGN2P35, OR13E1P, AC130360.8, MTATP6P7, ZNF804A, AC003989.4,
RXFP4, OR5M8, LLNLR-285B5.1, PRR9, AC008171.1, SCG2, RP11-420K14.2, RP11-465I4.3, AKAP8P1, TRIM10, RP11-781M16.1, RP11-366M4.6, RP11-13A1.2, SMYD3, PCDHA6, AC012362.3, ADAM1A, PCNPP4, RP11-616K22.1, ACTG1P10, CSPG4P5, SLC66A3, HTR2C, SEMA3A, OR5BJ1P,
ADORA2BP1, SERPINA7, DOCK11P1, DRD1, ANKRD30BP1, IL33, AC006195.2, SERPINB4, RP11-60E8.2, RTN1, AC003005.4, RP11-822E23.4, SDHAP1, SLC34A1, USP17L1, TIMP3, RP11-123C21.1, RP4-655L22.4, RP11-293K19.1, RP11-98J23.2, STAMBPL1, RPL37P3, CTD-2535L24.2, HSPA1B, UQCRBP3,
MCHR1, AC010091.1, CRYZ, ELOBP4, SNRPCP1, AP002530.2, HOXC5, HTR5A, UNGP3, FZD1, RP13-580B18.2, UGDH, CACNA1G, ELOA2, GPR137C, SIM1, PSG6, AC008522.1, PAPPA2, KRTAP3-1, LAMA1, KITLG, VN1R2, ACTR8, SDR42E1P3

Transcription factor: LHX8 (LIM homeobox 8)
